Heimler syndrome 2
Drosophila melanogaster, Alliance of Genome Resources disease annotations

A peroxisomal biogenesis disorder that is characterized by sensorineural hearing loss, generalised enamel hypoplasia of the permanent dentition with normal primary dentition, and nail defects and has material basis in compound heterozygous mutation in the PEX6 gene on chromosome 6p21.

Identifier: DOID:0080624
Synonyms: HMLR2; PBD4C; peroxisomal biogenesis disorder 4C; peroxisome biogenesis disorder 4C
Parent terms: is a autosomal recessive disease; is a peroxisomal biogenesis disorder
Evidence codes: IEA electronic annotation

Associated genes (1):
- Pex6 (Peroxin 6): implicated via orthology, IEA based on PEX6 (Hsa)
